# aganglionic megacolon

Organism: Rattus norvegicus
Source: Rat Genome Database, Mammalian Phenotype annotations

extreme dilation of the colon due to defects in innervation from the ganglia, or absence of the ganglia of the myenteric plexus

Genes whose perturbation gives this phenotype (1):
- Ednrb (endothelin receptor type B): PMID:21915282; PMID:22132166

Identifier: MP:0002926
Parent terms: is a megacolon
